Organism: Arabidopsis thaliana
Source: Gene Ontology annotations
Aspect: biological process
Evidence codes: IBA biological aspect of ancestor; IEP expression pattern; IMP mutant phenotype

Genes annotated directly (14):
- CESA5 (cellulose synthase 5): acts upstream of or within, IMP PMID:11706181; IMP PMID:21705653
- AT1G62080 (uncharacterized protein): acts upstream of or within, IEP PMID:28003327
- AT3G10320 (Glycosyltransferase family 61 protein): acts upstream of or within, IMP PMID:11706181
- SOS5 (Fasciclin-like arabinogalactan family protein): acts upstream of or within, IMP PMID:26482889
- AT2G22900 (Galactosyl transferase GMA12/MNN10 family protein): acts upstream of or within, IMP PMID:26220953
- AT1G62000 (uncharacterized protein): acts upstream of or within, IEP PMID:28003327
- LUH (LEUNIG-like protein): involved in, IMP PMID:11706181; IBA
- FEI2 (Leucine-rich repeat protein kinase family protein): acts upstream of or within, IMP PMID:26482889
- KNAT7 (homeobox knotted-like protein): acts upstream of or within, IMP PMID:25658798
- AT1G62220 (uncharacterized protein): acts upstream of or within, IEP PMID:28003327
- CSLA02 (cellulose synthase-like A02): acts upstream of or within, IMP PMID:24569843
- AT1G62060 (uncharacterized protein): acts upstream of or within, IEP PMID:28003327
- GAUT11 (galacturonosyltransferase 11): acts upstream of or within, IMP PMID:25658798
- MUM4 (NAD-dependent epimerase/dehydratase family protein): acts upstream of or within, IMP PMID:11706181

Further genes annotated to more specific terms (26):
- AT1G21070 (Nucleotide-sugar transporter family protein)
- AT1G28240 (strawberry notch protein (DUF616))
- AT1G76880 (Duplicated homeodomain-like superfamily protein)
- AT2G47670 (Plant invertase/pectin methylesterase inhibitor superfamily protein)
- AT3G06440 (Galactosyltransferase family protein)
- AT3G62820 (Plant invertase/pectin methylesterase inhibitor superfamily protein)
- AT4G11300 (ROH1, putative (DUF793))
- AT4G23530 (ROH1, putative (DUF793))
- AT4G28370 (RING/U-box superfamily protein)
- AT5G49180 (Plant invertase/pectin methylesterase inhibitor superfamily)
- AT5G62620 (Galactosyltransferase family protein)
- COBL2 (COBRA-like protein 2 precursor)
- EXO70A1 (exocyst subunit exo70 family protein A1)
- GATL5 (galacturonosyltransferase 5)
- GATL6 (galacturonosyltransferase 6)
- GATL7 (galacturonosyltransferase-like 7)
- GAUT10 (galacturonosyltransferase 10)
- GAUT14 (galacturonosyltransferase 14)
- HDG2 (homeodomain GLABROUS 2)
- IRX14 (Nucleotide-diphospho-sugar transferases superfamily protein)
- MUM2 (Glycosyl hydrolase family 35 protein)
- MYB5 (myb domain protein 5)
- NSI (nuclear shuttle interacting)
- OMT1 (O-methyltransferase 1)
- ROH1 (uncharacterized protein)
- SEC8 (subunit of exocyst complex 8)

GO term: mucilage biosynthetic process
The chemical reactions and pathways resulting in the formation of mucilage, a gelatinous substance secreted by plants.
Identifier: GO:0010192
Synonyms: mucilage anabolism; mucilage biosynthesis; mucilage formation; mucilage synthesis
Parent terms: is a biosynthetic process
Child terms with annotated genes: mucilage biosynthetic process involved in seed coat development (23); mucilage pectin biosynthetic process (11)
